# late endosome to lysosome transport

Organism: Homo sapiens
Source: Gene Ontology annotations
Aspect: biological process
Evidence codes: IBA biological aspect of ancestor; IDA direct assay; IEA electronic annotation; IMP mutant phenotype; ISS sequence or structural similarity

The directed movement of substances from late endosome to lysosome.

Genes annotated directly (19):
- ARL8A (ARF like GTPase 8A): involved in, IBA
- CHMP1A (charged multivesicular body protein 1A): involved in, IMP PMID:17984323; IEA
- ARL8B (ARF like GTPase 8B): involved in, IMP PMID:28325809; ISS; IBA; IEA
- VPS41 (VPS41 subunit of HOPS complex): involved in, IMP PMID:23167963
- CHMP5 (charged multivesicular body protein 5): involved in, IMP PMID:17984323; IEA
- CHMP4B (charged multivesicular body protein 4B): involved in, IMP PMID:17984323; IEA
- C9orf72 (C9orf72-SMCR8 complex subunit): involved in, ISS; IEA
- CHMP4BP1 (charged multivesicular body protein 4B pseudogene 1): involved in, IEA
- CHMP4C (charged multivesicular body protein 4C): involved in, IMP PMID:17984323; IEA
- CHMP7 (charged multivesicular body protein 7): involved in, IMP PMID:17984323; IEA
- CHMP6 (charged multivesicular body protein 6): involved in, IMP PMID:17984323; IEA
- CHMP4A (charged multivesicular body protein 4A): involved in, IMP PMID:17984323; IEA
- CHMP2A (charged multivesicular body protein 2A): involved in, IMP PMID:17984323; IEA
- PLEKHM1 (pleckstrin homology and RUN domain containing M1): involved in, IMP PMID:28325809
- CHMP1B (charged multivesicular body protein 1B): involved in, IMP PMID:17984323; IEA
- VPS39 (VPS39 subunit of HOPS complex): involved in, IDA PMID:23167963
- SNAPIN (SNAP associated protein): involved in, IBA
- CHMP3 (charged multivesicular body protein 3): involved in, IMP PMID:17984323; IEA
- CHMP2B (charged multivesicular body protein 2B): involved in, IMP PMID:17984323; IEA

Complexes and other annotated entities (1):
- ESCRT-III complex: involved in, IMP PMID:17984323

Further genes annotated to more specific terms (2):
- VPS4B (vacuolar protein sorting 4 homolog B)
- VPS4A (vacuolar protein sorting 4 homolog A)

Identifier: GO:1902774
Parent terms: is a lysosomal transport
Child terms with annotated genes: late endosome to lysosome transport via multivesicular body sorting pathway (2)
